4,4'-METHYLENEBIS(2-CHLOROANILINE)
Homo sapiens, DSigDB

Evidence: text mining of abstracts

Genes named with it (2):
- CYREN (cell cycle regulator of NHEJ): PMID 23062795, 24498389, 22879115, 23406880, 23114018, 24404822
- FLT3LG (fms related receptor tyrosine kinase 3 ligand): PMID 20869721, 21346122, 19438956, 19438947, 22921284, 23988708
